Organism: Macaca mulatta
Source: Gene Ontology annotations
Aspect: biological process
Evidence codes: IEA electronic annotation; ISS sequence or structural similarity

Genes annotated directly (2):
- NIPBL (NIPBL cohesin loading factor): involved in, IEA
- TFAP2B (transcription factor AP-2 beta): involved in, IEA; ISS

Further genes annotated to more specific terms (6):
WNT7A, TBX3, OSR1, VPS54, CACNA1C, TBX5

GO term: forelimb morphogenesis
The process in which the anatomical structures of the forelimb are generated and organized. The forelimbs are the front limbs of an animal, e.g. the arms of a human.
Identifier: GO:0035136
Parent terms: is a limb morphogenesis
Child terms with annotated genes: embryonic forelimb morphogenesis (6); post-embryonic forelimb morphogenesis (1)
